Disease: hypoalphalipoproteinemia, primary, 2
Species: Homo sapiens
Database: GenCC gene-disease validity submissions
Identifier: MONDO:0032766

Genes (1):
- APOA1 (apolipoprotein A1): strong (autosomal recessive, Labcorp Genetics (formerly Invitae)) PMID:7583566 PMID:7981179; strong (semidominant, PanelApp Australia)
